Organism: Drosophila melanogaster
Source: Gene Ontology annotations
Aspect: biological process
Evidence codes: IMP mutant phenotype

Genes annotated directly (4):
- cta (concertina): involved in, IMP PMID:26780298
- Ggamma1 (G protein gamma subunit 1): involved in, IMP PMID:26780298
- smog (smog): involved in, IMP PMID:26780298
- Gbeta13F (G protein beta subunit 13F): involved in, IMP PMID:26780298

GO term: establishment or maintenance of cytoskeleton polarity involved in gastrulation
Any cellular process that results in the specification, formation or maintenance of polarized cytoskeletal structures that contribute to the cell polarity of a migrating ameboid cell taking part in gastrulation.
Identifier: GO:0003380
Parent terms: is a establishment or maintenance of cytoskeleton polarity involved in ameboidal cell migration; part of establishment of cell polarity involved in gastrulation cell migration
